# associative learning

Organism: Homo sapiens
Source: Harmonizome dataset GO Biological Process Annotations 2025
Set type: biological process
Association: gene-biological process associations from curated gene annotations
Measurement: association by literature curation

Learning by associating a stimulus (the cause) with a particular outcome (the effect). (Gene Ontology, GO_0008306)

Genes (21):
- ABCA7 (ATP binding cassette subfamily A member 7)
- ADCY8 (adenylate cyclase 8)
- APP (amyloid beta precursor protein)
- BRSK1 (BR serine/threonine kinase 1)
- CHRNB2 (cholinergic receptor nicotinic beta 2 subunit)
- CLN3 (CLN3 lysosomal/endosomal transmembrane protein, battenin)
- DRD1 (dopamine receptor D1)
- DRD2 (dopamine receptor D2)
- DRD3 (dopamine receptor D3)
- FOXB1 (forkhead box B1)
- GPRIN1 (G protein regulated inducer of neurite outgrowth 1)
- LGMN (legumain)
- METAP1 (methionyl aminopeptidase 1)
- NETO1 (neuropilin and tolloid like 1)
- NF1 (neurofibromin 1)
- PLN (phospholamban)
- RELN (reelin)
- RGS14 (regulator of G protein signaling 14)
- SHANK1 (SH3 and multiple ankyrin repeat domains 1)
- SLC6A1 (solute carrier family 6 member 1)
- TAFA2 (TAFA chemokine like family member 2)

Link: http://amigo.geneontology.org/amigo/term/GO:0008306
